Organism: Mus musculus
Source: Gene Ontology annotations
Aspect: biological process
Evidence codes: IBA biological aspect of ancestor; IDA direct assay; IEA electronic annotation; IGI genetic interaction; IMP mutant phenotype; ISO sequence orthology; ISS sequence or structural similarity

Genes annotated directly (9):
- Sh2b2 (SH2B adaptor protein 2): involved in, ISO
- Foxm1 (forkhead box M1): involved in, ISO
- Flcn (folliculin): involved in, ISS; IEA; ISO
- Dgki (diacylglycerol kinase, iota): involved in, IEA
- Rabl3 (RAB, member RAS oncogene family-like 3): involved in, ISS; IEA; ISO
- Syde1 (synapse defective 1, Rho GTPase, homolog 1 (C. elegans)): acts upstream of or within, IMP PMID:27917469 | involved in, IBA
- Rasgrf1 (RAS protein-specific guanine nucleotide-releasing factor 1): involved in, IDA PMID:17135267
- Dgkz (diacylglycerol kinase zeta): involved in, IEA
- Icmt (isoprenylcysteine carboxyl methyltransferase): acts upstream of or within, IGI with Kras (regulates Ras protein signal transduction) PMID:14966563

Further genes annotated to more specific terms (49):
- Csf1 (colony stimulating factor 1 (macrophage))
- Dab2ip (disabled 2 interacting protein)
- Ephb2 (Eph receptor B2)
- Epo (erythropoietin)
- Erbb2 (erb-b2 receptor tyrosine kinase 2)
- Fbp1 (fructose bisphosphatase 1)
- Fgf10 (fibroblast growth factor 10)
- Hras (Hras proto-oncogene, GTPase)
- Igf1 (insulin-like growth factor 1)
- Itpkb (inositol 1,4,5-trisphosphate 3-kinase B)
- Kitl (kit ligand)
- Lztr1 (leucine-zipper-like transcriptional regulator, 1)
- Map2k1 (mitogen-activated protein kinase kinase 1)
- Mapkap1 (mitogen-activated protein kinase associated protein 1)
- Mfn2 (mitofusin 2)
- Mmd2 (monocyte to macrophage differentiation-associated 2)
- Nf1 (neurofibromin 1)
- Ngf (nerve growth factor)
- Notch1 (notch 1)
- Notch2 (notch 2)
- Nrg1 (neuregulin 1)
- Ntrk1 (neurotrophic tyrosine kinase, receptor, type 1)
- Nup62 (nucleoporin 62)
- Picalm (phosphatidylinositol binding clathrin assembly protein)
- Ppp2cb (protein phosphatase 2 (formerly 2A), catalytic subunit, beta isoform)
- Rabgef1 (RAB guanine nucleotide exchange factor (GEF) 1)
- Rapgef1 (Rap guanine nucleotide exchange factor (GEF) 1)
- Rasa2 (RAS p21 protein activator 2)
- Rasa3 (RAS p21 protein activator 3)
- Rasa4 (RAS p21 protein activator 4)
- Rasal1 (RAS protein activator like 1 (GAP1 like))
- Rasal3 (RAS protein activator like 3)
- Rasgef1a (RasGEF domain family, member 1A)
- Rasgrp1 (RAS guanyl releasing protein 1)
- Shoc2 (Shoc2, leucine rich repeat scaffold protein)
- Sos1 (SOS Ras/Rac guanine nucleotide exchange factor 1)
- Spry1 (sprouty RTK signaling antagonist 1)
- Spry2 (sprouty RTK signaling antagonist 2)
- Spry3 (sprouty RTK signaling antagonist 3)
- Spry4 (sprouty RTK signaling antagonist 4)
- Src (src proto-oncogene, non-receptor tyrosine kinase)
- Stambp (STAM binding protein)
- Syngap1 (synaptic Ras GTPase activating protein 1 homolog (rat))
- Tgfb2 (transforming growth factor, beta 2)
- Timp2 (tissue inhibitor of metalloproteinase 2)
- Tnk1 (tyrosine kinase, non-receptor, 1)
- Trim67 (tripartite motif-containing 67)
- Whr1 (winged helix repair factor 1)
- Wnt4 (WNT family member 4)

GO term: regulation of Ras protein signal transduction
Any process that modulates the frequency, rate or extent of Ras protein signal transduction.
Identifier: GO:0046578
Parent terms: is a regulation of small GTPase mediated signal transduction
Regulates: regulates Ras protein signal transduction
Child terms with annotated genes: positive regulation of Ras protein signal transduction (24); negative regulation of Ras protein signal transduction (28)
